Relations of Homo sapiens TERF2IP in MSigDB transcription factor motif sets, through Pathway Commons

TERF2IP has its expression controlled by IRF1; IRF2.